mmu-miR-7046-3p
Mus musculus, DIANA-TarBase v9

Targets supported by HITS-CLIP (3):
Mapk14 Nup210 Mbnl1
